GO term: cytokine binding
Species: Gallus gallus
Database: Gene Ontology annotations
Description: Binding to a cytokine, any of a group of proteins that function to control the survival, growth and differentiation of tissues and cells, and which have autocrine and paracrine activity.
Identifier: GO:0019955
Parent terms: is a protein binding
Child terms with annotated genes: interleukin-33 binding (1); chemokine binding (18); interferon binding (1); interleukin-1 binding (1); interleukin-11 binding (4); interleukin-12 binding (3); interleukin-17 binding (1); interleukin-2 binding (2); interleukin-6 binding (2); interleukin-9 binding (1); macrophage migration inhibitory factor binding (2); BMP binding (16); interleukin-18 binding (2); interleukin-20 binding (3); interleukin-22 binding (1); tumor necrosis factor binding (3); transforming growth factor beta binding (11); granulocyte colony-stimulating factor binding (1); ciliary neurotrophic factor binding (1)
Aspect: molecular function
Evidence codes: IBA biological aspect of ancestor; IEA electronic annotation; ISO sequence orthology

Genes annotated directly (3):
- CD74 (CD74 molecule): contributes to, IEA | enables, IEA
- FZD4 (frizzled class receptor 4): enables, IEA; ISO PMID:11044615
- TNFRSF11A (TNF receptor superfamily member 11a): enables, IBA; IEA

Genes annotated directly: enables, IBA (12):
GHR, IL5RA, OSMR, LOC418667, CSF3R, IL31RA, LOC101749460, A0A8V0ZVG0, PRLR, IL6ST, IL23R, LIFR

Genes annotated directly: enables, IEA (9):
ADAM17 CNTFR CSF1R CXCR4 IFNAR1 IFNGR1 KDR KIT PARK7

Further genes annotated to more specific terms (63):
LTBP1, COPS5, CER1, TGFB3, CXCRL, BMPR1A, TRAF2, CHRDL1, NBL1, IL6R, WFIKKN1, TNFRSF1B, TGFBR2, A0A8V0Y7C6, SOSTDC1, IL18R1, IL20RA, CRLF2, IL22RA1, TGFBR2L, GREM1, ITGA4, TSKU, XCR1, ITGB1,
BMPR1B, GPR182, CCR5, ITGB3, IL1R2, TCAP, IL2RA, IL20RB, ACKR4, GDF5, IL12B, A0A8V0ZI85, WFIKKN2, CCR8L, IL18BP, IL12A, ITGAV, BMPR2, CXCR5, VASN, KLHL20, IL9R, IL2RB, ATVR1, SCUBE3,
IL33R, CHRDL2, IL11RA, CCR2, IL22RA2, CCR4, LOC101751669, CCR9, HYAL2, SOST, ACKR3, CHRD, A0A8V1AJP1
